Organism: Macaca mulatta
Source: Gene Ontology annotations
Aspect: cellular component
Evidence codes: IEA electronic annotation

Genes annotated directly (3):
- HSP90AA1 (heat shock protein 90 alpha family class A member 1): located in, IEA
- HSP90AB1 (heat shock protein 90 alpha family class B member 1): located in, IEA
- LOC720054 (heat shock 70 kDa protein 1A): located in, IEA

GO term: ficolin-1-rich granule lumen
Any membrane-enclosed lumen that is part of a ficolin-1-rich granule.
Identifier: GO:1904813
Synonyms: ficolin-1-rich granule membrane-enclosed lumen; membrane-enclosed lumen of ficolin-1 rich granule; membrane-enclosed lumen of ficolin-1-rich granule
Parent terms: is a intracellular organelle lumen; part of ficolin-1-rich granule
